# 25-Hydroxyvitamin D2 25-(beta-glucuronide)

Organism: Homo sapiens
Source: Harmonizome dataset HMDB Metabolites of Enzymes
Set type: metabolite
Association: protein-metabolite associations by manual literature curation
Measurement: association by literature curation

Genes (18):
- UGT2B7 (UDP glucuronosyltransferase family 2 member B7)
- UGT2A1 (UDP glucuronosyltransferase family 2 member A1 complex locus)
- UGT1A7 (UDP glucuronosyltransferase family 1 member A7)
- UGT1A3 (UDP glucuronosyltransferase family 1 member A3)
- UGT1A5 (UDP glucuronosyltransferase family 1 member A5)
- GUSB (glucuronidase beta)
- UGT1A4 (UDP glucuronosyltransferase family 1 member A4)
- UGT1A8 (UDP glucuronosyltransferase family 1 member A8)
- UGT2B17 (UDP glucuronosyltransferase family 2 member B17)
- UGT2B4 (UDP glucuronosyltransferase family 2 member B4)
- UGT1A10 (UDP glucuronosyltransferase family 1 member A10)
- UGT2B28 (UDP glucuronosyltransferase family 2 member B28)
- UGT1A6 (UDP glucuronosyltransferase family 1 member A6)
- UGT2B15 (UDP glucuronosyltransferase family 2 member B15)
- UGT1A9 (UDP glucuronosyltransferase family 1 member A9)
- UGT1A1 (UDP glucuronosyltransferase family 1 member A1)
- UGT2A3 (UDP glucuronosyltransferase family 2 member A3)
- UGT2B11 (UDP glucuronosyltransferase family 2 member B11)

Link: http://www.hmdb.ca/metabolites/HMDB10360
